Pericyte, Lung
Homo sapiens, CellMarker 2.0

Cell Ontology: CL:0000669
Papers: Collagen-producing lung cell atlas identifies multiple subsets with distinct localization and relevance to fibrosis. Nature communications 2020 (PMID 32317643) | Single-cell RNA-seq reveals ectopic and aberrant lung-resident cell populations in idiopathic pulmonary fibrosis. Science advances 2020 (PMID 32832599) | Identification of kidney injury released circulating osteopontin as causal agent of respiratory failure. Science advances 2022 (PMID 35213222)
Tissue: Lung
Condition: normal

Marker genes (6):
- CSPG4 (chondroitin sulfate proteoglycan 4): experiment (PMID 32317643)
- Votch3: experiment (PMID 35213222)
- COX4I2 (cytochrome c oxidase subunit 4I2): experiment (PMID 32832599)
- MCAM (melanoma cell adhesion molecule): experiment (PMID 32317643)
- RGS5 (regulator of G protein signaling 5): experiment (PMID 32832599)
- PDGFRB (platelet derived growth factor receptor beta): experiment (PMID 32832599)
